myofibrillar myopathy 1
Caenorhabditis elegans, Alliance of Genome Resources disease annotations

A myofibrillar myopathy that has material basis in heterozygous, homozygous, or compound heterozygous mutation in the desmin gene on chromosome 2q35.

Identifier: DOID:0080092
Synonyms: arrhythmogenic right ventricular cardiomyopathy 7; arrhythmogenic right ventricular dysplasia, familial, 7; ARVC7; ARVD7; autosomal recessive limb-girdle muscular dystrophy due to desmin deficiency; autosomal recessive limb-girdle muscular dystrophy type 2R
Parent terms: is a arrhythmogenic right ventricular cardiomyopathy; is a autosomal dominant disease; is a myofibrillar myopathy; is a autosomal recessive limb-girdle muscular dystrophy
Evidence codes: IEA electronic annotation

Associated genes (5):
- alp-1 (LIM zinc-binding domain-containing protein;PDZ and LIM domain protein Zasp): implicated via orthology, IEA based on Ldb3 (Mmu)
- ifa-1 (Intermediate filament protein A;Intermediate filament protein ifa-1): implicated via orthology, IEA based on Des (Mmu)
- ifa-3 (Intermediate filament protein ifa-3): implicated via orthology, IEA based on Des (Mmu)
- ifb-2 (Intermediate filament protein ifb-2): implicated via orthology, IEA based on Des (Mmu)
- mua-6 (Intermediate filament protein ifa-2): implicated via orthology, IEA based on Des (Mmu)
